Gene set: BL1738 (CARM1)
Species: Homo sapiens
Database: Harmonizome dataset NURSA Protein Complexes
Set type: protein complex
Association: protein-protein complex associations by identification of protein in complex recovered using IP-MS
Measurement: protein complex by immuno-precipitation followed by mass spectrometry

Genes (227):
ACTA1, ACTB, ACTC1, ACTL6A, ALYREF, ANXA2, ARID2, BRIX1, C12orf43, CARM1, CCT2, CCT3, CCT6A, CDC5L, CKAP5, CLASP1, CLASP2, CNOT1, CNOT2, CNOT3, CPSF1, CTNND1, CTTN, DCD, DDB1,
DDX17, DDX21, DDX24, DDX3X, DDX3Y, DDX46, DDX5, DDX50, DDX52, DHX15, DHX33, DHX9, DIAPH3, DKC1, DNM2, DSG1, DSP, EEF1A1, EEF1A2, EIF2S1, EIF4A2, EIF4A3, ELOA, ELOC, EXOSC10,
FBL, FIP1L1, FLNA, GAK, GAPDH, GAR1, GLYR1, GNL3, GTF2I, GTF3C2, GTF3C3, H1-1, H1-10, H1-3, H2AC8, H2BC10, H4C16, HCFC1, HDAC1, HNRNPA1, HNRNPD, HNRNPK, HNRNPM, HNRNPR, HNRNPU,
HSP90AA1, HSP90AB1, HSPA1B, HSPA5, HSPA6, HSPA8, HSPA9, HSPB1, HSPD1, ILF2, KARS1, KDM1A, KHDRBS1, KIF23, KIF2C, KNOP1, KPNA1, LMNA, MAGED2, MATR3, MDC1, MIDEAS, MKI67, MSH6, MTA2,
NACA, NAT10, NFATC2IP, NFIA, NFIC, NHP2, NOLC1, NONO, NOP10, NOP2, NOP56, NOP58, NPM1, NUCLEOLIN, NUMA1, NUP107, NUP153, OGDH, PARP1, PBRM1, PCBP1, PCBP2, PDCD11, PLOD3, POLDIP3,
POLR1A, POLR1B, POLR1C, POLR2A, PPP1R10, PTBP1, PUF60, PWP2, RACGAP1, RAD50, RANGAP1, RBBP4, RBM15, RBM39, RBMXL1, RCN1, RFC1, RFC2, RFC3, RFC4, RIF1, RPL10A, RPL11, RPL13, RPL19,
RPL21, RPL23A, RPL24, RPL27, RPL29, RPL37A, RPL6, RPL7, RPL7A, RPLP0, RPLP1, RPLP2, RPRD2, RPS14, RPS2, RPS27A, RPS3A, RPS4X, RPS8, RSL1D1, RUVBL1, RUVBL2, SCAF8, SCYL2, SEPTIN9,
SF3B1, SF3B2, SF3B3, SFPQ, SMARCA4, SMARCA5, SMARCB1, SMARCC2, SMARCD1, SMARCD2, SMARCD3, SMARCE1, SNRPD1, SNRPD2, SNRPD3, SNRPF, SNU13, SPTAN1, SPTBN1, SRP14, SRRM1, SYMPK, TAF10, TANC1, TARDBP,
TCF3, TCOF1, TKT, TMPO, TOP1, TOP1MT, TOP2A, TOP2B, TP53BP1, TRIP13, TUBA1B, TUBA3E, TUBB, TUBB4B, U2AF1, U2AF2, UBAP2L, UBTF, USP36, UTP18, VIM, VIRMA, WDR36, WDR5, WTAP,
XPO1, XRCC6
